Organism: Homo sapiens
Source: miEAA, GO Annotations mature

microRNAs (8):
- hsa-miR-146a-5p
- hsa-miR-424-5p
- hsa-miR-21-5p
- hsa-miR-503-5p
- hsa-miR-92a-3p
- hsa-miR-205-5p
- hsa-miR-22-3p
- hsa-miR-16-5p

microRNA set: negative regulation of endothelial cell proliferation (GO:0001937)
